# alpha-glucoside transport

Organism: Rattus norvegicus
Source: Gene Ontology annotations
Aspect: biological process
Evidence codes: ISO sequence orthology

The directed movement of alpha-glucosides into, out of or within a cell, or between cells, by means of some agent such as a transporter or pore. Alpha-glucosides are glycosides in which the sugar group is a glucose residue, and the anomeric carbon of the bond is in an alpha configuration.

Genes annotated directly (2):
- Slc5a2 (solute carrier family 5 member 2): involved in, ISO
- Slc5a1 (solute carrier family 5 member 1): involved in, ISO

Identifier: GO:0000017
Parent terms: is a glucoside transport
